Organism: Homo sapiens
Source: ChEA3 tissue library, hematopoietic
Content: genes co-expressed with the factor in samples of this tissue

Co-expressed genes (300):
HAUS8P1, NDUFA5P6, RP11-512N21.1, RP11-11L12.2, RP11-51E20.1, MTND3P19, FRMD7, RP11-20P5.2, U82670.9, CTC-559E9.2, RP11-358N4.6, RP11-480O10.2, RBMY1HP, RPL12P43, CRYBB2P1, RP11-345K9.3, TRNT1, NRAP, MTCO3P2, RP3-525L6.2, RP11-561O4.1, TATDN2P3, ARHGAP10, RP11-550C4.4, ATP8B3,
RP11-33E15.1, LGALS17A, UBL3, DCTN1, SHBG, TAMM41, SPINK5, HOXC6, RP11-118B18.3, KERA, RP3-461F17.3, SUCLA2P3, PSMC1P12, MUSK, SREK1IP1, CRYBB2, PRAF2, KRABD5, SUB1P3, FAM90A24, SLC16A11, CSNK2A1, HAUS1P1, KRTAP6-3, PRR13P5,
RP11-72H11.1, HEY2, MAML1, PPIG, RP11-160N1.8, PRRT3, MACROD1, CTD-2122P11.1, MRPL21, DNM1P47, PCTP, RPS26P13, NBPF25P, BCL10, ELL3, AC026248.1, SLITRK2, PRSS42P, SNX19, ZRANB3, SNX19P3, ELOBP2, RP11-66N5.2, RP11-26H16.1, ZNF157,
ARL2, BRD9, BTN3A1, GAPDHP69, AC009120.3, FRMPD3, C3orf38, YWHAZP7, TMC8, INPP4A, CGN, AC093838.4, AL136097.1, KATNBL1, THUMPD2, TSC22D3, RP11-328L11.1, NPM1P11, PPP2R1A, UCN, RRP7A, CHST3, RP11-58E21.1, HLA-DPB2, AP000568.2,
TLK2P1, ZNF623, DDX18P1, SRSF9, SUB1, AC090154.1, RASA2, ENPP5, ZFY, TAS2R9, NENF, SWSAP1, GOLGA2P10, RP1-140J1.4, FAN1, LDHAP5, RP11-106M7.4, RP1-273G13.1, EDA, UPK1B, CDT1, CYSLTR2, SLC38A12, TADA2A, PDPK2P,
IVD, ERP44, RP11-3D23.1, ZNF24, MAT1A, AF196972.3, C4orf17, PITPNC1, SARNP, FAM90A12, WIPI2, OFD1P17, SELE, CEBPE, MEGF6, DRD5P2, SNX31, ZBTB24, VENTX, CTD-2290C23.2, SLF2, RRN3, RPL5P25, EEF1A1P2, YBX1P2,
FKRP, SNX19P2, SNX10, ZNF580, TTC41P, RP11-345P4.6, RPL36P2, MTND5P9, RSPO1, GAPDHP61, NWD2, SLIRP-OT1, ADAP1, GOLGA6L7, MIB1, C3orf80, RP11-440E5.1, UQCC3, RSPO3, CARD10, RP11-820K3.3, EXT2, MIA2, AC096664.1, CNTN6,
SNX8, GSTT4, CTD-2073O6.1, ELOB, AC018735.1, TMEM270, DNASE1L1, BRINP1, PITRM1, SNTG1, RP11-346I3.2, CTD-2651B20.4, RPL17P44, ZBED1, CCDC28A-AS1, PSMD5, CELP, RP11-529H20.3, KLHL9, THNSL2, SPDYA, TYW1B, EPHA1, ERCC8, ODF2,
PGRMC2, AP3S2, MRPL53, GPX8, YBX1P10, KYAT1, ACTR1A, HIBADH, CASP6, RP11-474D14.2, BEX4, RGS22, MANSC1, GOLGA2P9, RP11-113C12.2, KIAA1549, SENP8, CGREF1, KCNIP1, SACK1G, OR4F13P, PANK1, ZNF214, RPL18AP15, TTF1,
ANKRD18A, MTCO1P22, ZNF197, STAG3L5P, NAP1L1P1, SLC66A2, EIF4A1P10, AC110926.4, RP11-466F5.6, COX19, AC009299.4, RP11-112N19.2, TM4SF20, ZDHHC21, KIF9, PCDHB19P, RDH8, JPH1, EVI5L, REXO4, RP3-497J21.1, AGO2, SLC19A3, TPP1, MAPKAPK5,
THOP1, RP11-514P8.7, OR2AJ1, IFT80, TNFSF14, TMCO5B, ITPR2, ZCWPW2, PPP1R10, RP4-765C7.2, WTAPP1, GMPSP1, MCF2L, RP5-1142J19.2, SMURF2, MTND6P22, STX3, TMEM80, SPDYE10, CCDC157, POLA1, TSTD2, HNRNPA1P41, BRD4, KDSR,
GTF3A, HNRNPH3, DCAF16, CTD-3088G3.8, PPM1B, ZNF566, SMAP1, ASIC4, MTND3P25, ERBIN, RGS9, MED4, AC007875.2, MYSM1, RND1, C7, ORC2, RP11-8P13.1, FOXD4L5, RPL3P4, CLEC18A, TSHZ2, TCEA1P2, NFYB, ZIK1P1

Transcription factor: NEUROD4 (neuronal differentiation 4)
